Structure: lung (part 9 of 12)
Species: Mus musculus
Database: Alliance of Genome Resources curated wild-type expression
Identifier: EMAPA:16728
Parent terms: is a organ; part of respiratory system
Child terms with annotated genes: left lung (367); right lung (359); alveolar system (180); lobar bronchus (171); bronchiole (247); lung epithelium (694); lung mesenchyme (456); lung vascular element (201); lung connective tissue (14); lung parenchyma (38); lung rudiment (32); lung lobe (11)
Aspect: anatomical structure
Further genes annotated only to more specific terms: 311

Genes expressed here, continued:
- Pes1: (TS28, knock-in reporter) PMID:24194600; (TS28, northern) PMID:11112348
- Pex12: (TS23, RNA in situ) PMID:21267068
- Pex14: (TS22, RNA in situ) PMID:14681479
- Pfdn6 (prefoldin subunit 6): (TS28, knock-in reporter) PMID:24194600
- Pfkfb2: (TS22, RNA in situ) PMID:14681479
- Pfkfb4 (6-phosphofructo-2-kinase/fructose-2,6-biphosphatase 4): (TS22, RNA in situ) PMID:14681479; (TS28, knock-in reporter) PMID:24194600
- Pfkl: (TS28, RT-PCR) PMID:12466854; (TS22, RNA in situ) PMID:17626619; 2 more
- Pfkm: (TS22, RNA in situ) PMID:17626619; (TS28, northern) PMID:15020257
- Pfkp: (TS22, RNA in situ) PMID:17626619
- Pfn1: (TS28, northern) PMID:7720072; (TS28, western) PMID:11274401
- Pfn2: (TS28, western) PMID:11274401
- Pfpl: (TS28, northern) PMID:10885754
- Pgam1: (TS22, RNA in situ) PMID:17626619; (TS22, RNA in situ) PMID:14681479
- Pgam2: (TS22, RNA in situ) PMID:17626619; (TS22, RNA in situ) PMID:14681479
- Pgap6 (post-glycosylphosphatidylinositol attachment to proteins 6): (TS23, RNA in situ) PMID:21267068
- Pgc: (TS28, RT-PCR) PMID:34391772
- Pgd: (TS23, RNA in situ) PMID:21267068
- Pgf: (TS28, RT-PCR) PMID:29925004; (TS28, RT-PCR) PMID:8903720; 1 more
- Pgk1: (TS22, RNA in situ) PMID:17626619; (TS22, RNA in situ) PMID:14681479; 3 more
- Pglyrp1: (TS22, RNA in situ) PMID:14681479
- Pglyrp3: (TS28, RT-PCR) PMID:15177568
- Pglyrp4: (TS28, RT-PCR) PMID:15177568
- Pgm2: (TS22, RNA in situ) PMID:14681479
- Pgpep1: (TS23, RNA in situ) PMID:21267068
- Pgr: (TS27, RT-PCR) PMID:12890938; (TS28, RT-PCR) PMID:12890938; 4 more
- Pgrmc1: (TS22, RNA in situ) PMID:14681479
- Pgs1: (TS28, knock-in reporter) PMID:24194600
- Phaf1: (TS28, RT-PCR) PMID:15537664
- Phb2: (TS22, RNA in situ) PMID:14681479
- Phc1: (TS22, RNA in situ) PMID:14681479; (TS28, northern) PMID:9009205; 1 more
- Phc3: (TS28, knock-in reporter) PMID:24194600
- Phf12: (TS28, northern) PMID:11390640
- Phf13: (TS23, RNA in situ) PMID:21267068
- Phf14: (TS23, RNA in situ) PMID:21267068; (TS28, northern) PMID:22730381; 2 more
- Phf2: (TS22, RNA in situ) PMID:14681479
- Phf6: (TS23, RNA in situ) PMID:21267068; (TS28, northern) PMID:17698420
- Phgdh (3-phosphoglycerate dehydrogenase): (TS22, RNA in situ) PMID:14681479
- Phka2: (TS28, knock-in reporter) PMID:24194600
- Phkg2: (TS28, knock-in reporter) PMID:24194600
- Phlda1: (TS28, northern) PMID:10594239
- Phlda2: (TS22, northern) PMID:10594239; (TS28, western) PMID:10594239
- Phlda3: (TS28, western) PMID:10594239; (TS22, northern) PMID:10594239; 3 more
- Phospho1: (TS28, RT-PCR) PMID:31202927
- Phpt1: (TS28, knock-in reporter) PMID:24194600
- Phtf1: (TS28, knock-in reporter) PMID:24194600
- Phyh: (TS27, northern) PMID:10686344; (TS26, northern) PMID:10686344; 2 more
- Phyhip: (TS28, western) PMID:10686344; (TS26, northern) PMID:10686344; 2 more
- Pi4k2a: (TS22, RNA in situ) PMID:14681479
- Pi4ka: (TS22, RNA in situ) PMID:14681479
- Pias1: (TS28, RT-PCR) PMID:10854042
- Pias3: (TS24, RNA in situ) PMID:15226823; (TS28, RT-PCR) PMID:10854042
- Pias4: (TS28, RT-PCR) PMID:10854042
- Pibf1: (TS28, knock-in reporter) PMID:24194600
- Picalm: (TS28, western) PMID:25552701
- Pierce1: (TS26, RT-PCR) PMID:27914912; (TS28, RT-PCR) PMID:27305836
- Piezo1: (TS27, western) PMID:23479567; (TS28, RT-PCR) PMID:24958852
- Piezo2: (TS26, RT-PCR) PMID:24717433
- Pigf: (TS22, RNA in situ) PMID:14681479
- Pigh: (TS28, knock-in reporter) PMID:24194600
- Pigk: (TS22, RNA in situ) PMID:14681479
- Pigo: (TS23, RNA in situ) PMID:21267068; (TS22, RNA in situ) PMID:14681479
- Pigp: (TS22, RNA in situ) PMID:12466854; (TS28, RT-PCR) PMID:12466854
- Pigq: (TS22, RNA in situ) PMID:14681479; (TS28, knock-in reporter) PMID:24194600
- Pigs: (TS22, RNA in situ) PMID:14681479
- Pigv: (TS22, RNA in situ) PMID:14681479
- Pigx: (TS22, RNA in situ) PMID:14681479
- Pik3cb: (TS28, northern) PMID:11919689; (TS22, RNA in situ) PMID:14681479; 1 more
- Pik3ip1: (TS28, northern) PMID:17475214
- Pik3r1: (TS28, northern) PMID:7542745; (TS22, RNA in situ) PMID:14681479; 1 more
- Pik3r2 (phosphoinositide-3-kinase regulatory subunit 2): (TS28, northern) PMID:7542745; (TS25, northern) PMID:7542745
- Pik3r3: (TS22, RNA in situ) PMID:14681479; (TS25, northern) PMID:7542745; 1 more
- Pik3r6: (TS23, RT-PCR) PMID:35682694
- Pilra: (TS23, RNA in situ) PMID:21267068
- Pim1: (TS28, northern) PMID:9294606; (TS28, northern) PMID:15199164
- Pim2: (TS28, northern) PMID:15199164; (TS28, northern) PMID:9294606
- Pim3: (TS28, northern) PMID:15199164
- Pink1 (PTEN induced putative kinase 1): (TS28, knock-in reporter) PMID:24194600
- Pinx1: (TS28, RT-PCR) PMID:21436583
- Pip4k2c: (TS28, knock-in reporter) PMID:24194600
- Pip5k1a: (TS22, RNA in situ) PMID:14681479
- Pip5k1c: (TS28, knock-in reporter) PMID:24194600
- Pisd: (TS22, RNA in situ) PMID:14681479
- Pithd1: (TS23, RNA in situ) PMID:21267068
- Pitpnm1: (TS28, northern) PMID:9245688; (TS28, western) PMID:9245688
- Pitrm1: (TS28, RT-PCR) PMID:19877269; (TS23, RNA in situ) PMID:21267068
- Pitx1: (TS22, RNA in situ) PMID:14681479
- Pitx2: (TS22, RNA in situ) PMID:14681479; (TS28, RT-PCR) PMID:11157981; 3 more
- Pitx3: (TS22, RNA in situ) PMID:14681479
- Piwil1: (TS28, northern) PMID:11578866
- Pkd1: (TS23, RT-PCR) PMID:10213389; (TS28, knock-in reporter) PMID:24194600; 8 more
- Pkd2: (TS20, RNA in situ) PMID:10781953; (TS20, RNA in situ) PMID:9716661; 1 more
- Pkd2l2: (TS28, knock-in reporter) PMID:24194600
- Pkdcc: (TS21, immunohistochemistry) PMID:36920550; (TS26, immunohistochemistry) PMID:36920550; 9 more
- Pkhd1: (TS28, western) PMID:14983006; (TS17, immunohistochemistry) PMID:14983006; 1 more
- Pkia: (TS22, RNA in situ) PMID:14681479
- Pkib: (TS28, RT-PCR)
- Pklr: (TS22, RNA in situ) PMID:14681479; (TS22, RNA in situ) PMID:17626619
- Pkm: (TS28, western) PMID:36322626; (TS22, RNA in situ) PMID:17626619; 1 more
- Pkmyt1: (TS24, RNA in situ) PMID:15226823
- Pkn1: (TS28, knock-in reporter) PMID:24194600
- Pkn2: (TS28, northern) PMID:8910519
- Pkn3: (TS28, knock-in reporter) PMID:24194600
- Pknox1: (TS22, RNA in situ) PMID:12466854; (TS28, RNase protection) PMID:10381567; 2 more
- Pknox2 (Pbx/knotted 1 homeobox 2): (TS28, northern) PMID:12412021
- Pkp1: (TS22, RT-PCR) PMID:27015268
- Pkp4: (TS28, knock-in reporter) PMID:24194600
- Pla2g12a (phospholipase A2, group XIIA): (TS22, RNA in situ) PMID:14681479; (TS28, RT-PCR) PMID:11278438
- Pla2g15: (TS22, RNA in situ) PMID:14681479; (TS28, RT-PCR) PMID:15537664
- Pla2g1b: (TS28, northern) PMID:10531313; (TS28, northern) PMID:11313018
- Pla2g2a: (TS28, northern) PMID:11313018
- Pla2g2c: (TS28, RT-PCR)
- Pla2g2d: (TS28, northern) PMID:10531313; (TS28, northern) PMID:10383420
- Pla2g2e (phospholipase A2, group IIE): (TS22, RNA in situ) PMID:14681479; (TS28, northern) PMID:10531313; 1 more
- Pla2g2f: (TS22, RNA in situ) PMID:14681479; (TS22, RNA in situ) PMID:17626619
- Pla2g4a: (TS22, RNA in situ) PMID:14681479; (TS28, northern) PMID:11313018; 1 more
- Pla2g4b: (TS22, RNA in situ) PMID:14681479
- Pla2g4e (phospholipase A2, group IVE): (TS22, RNA in situ) PMID:14681479
- Pla2g7: (TS28, RT-PCR) PMID:19164599; (TS22, RT-PCR) PMID:19164599
- Plac1: (TS23, RT-PCR) PMID:24014101
- Plac8 (placenta-specific 8): (TS28, northern) PMID:12758124
- Plac9: (TS28, northern) PMID:12758124
- Plagl1: (TS26, RT-PCR) PMID:41213800; (TS26, western) PMID:41213800; 7 more
- Plat: (TS28, northern) PMID:8119140
- Plau: (TS28, northern) PMID:8119140; (TS22, RNA in situ) PMID:14681479
- Plb1: (TS23, RNA in situ) PMID:21267068
- Plcb1 (phospholipase C, beta 1): (TS28, RT-PCR)
- Plcb3: (TS28, western) PMID:9883896; (TS22, RNA in situ) PMID:14681479
- Plcb4: (TS28, knock-in reporter) PMID:24194600
- Plcd3: (TS22, RNA in situ) PMID:14681479
- Plcg1: (TS28, RT-PCR); (TS23, RNA in situ) PMID:21267068; 1 more
- Plcl2: (TS22, RNA in situ) PMID:14681479
- Pld1: (TS28, northern) PMID:9307024; (TS22, RNA in situ) PMID:14681479
- Pld2: (TS28, northern) PMID:9307024
- Pld3 (phospholipase D family member 3): (TS22, RNA in situ) PMID:14681479
- Plekha3: (TS28, knock-in reporter) PMID:24194600
- Plekhg3: (TS23, RNA in situ) PMID:21267068
- Plet1: (TS26, RT-PCR) PMID:27914912; (TS28, northern) PMID:15203209; 2 more
- Plin2: (TS26, RT-PCR) PMID:28827394
- Plin4: (TS28, knock-in reporter) PMID:24194600
- Plk1: (TS28, northern) PMID:21772266; (TS28, western) PMID:21772266; 1 more
- Plk2: (TS23, RNA in situ) PMID:21267068; (TS22, RNA in situ) PMID:14681479
- Plk3: (TS28, RT-PCR) PMID:21574244
- Plk4: (TS28, RT-PCR)
- Pln: (TS22, RNA in situ) PMID:14681479
- Plod1: (TS28, RT-PCR) PMID:11157981; (TS22, RNA in situ) PMID:14681479; 1 more
- Plod2: (TS26, RT-PCR) PMID:36920550; (TS28, western) PMID:16996725; 3 more
- Plod3: (TS26, RT-PCR) PMID:36920550
- Plp1: (TS28, RT-PCR) PMID:9253653; (TS21, immunohistochemistry) PMID:15139298
- Plpp1: (TS22, RNA in situ) PMID:14681479
- Plpp2: (TS22, RNA in situ) PMID:14681479
- Plpp3: (TS28, knock-in reporter) PMID:24194600; (TS22, RNA in situ) PMID:14681479
- Plpp6: (TS28, knock-in reporter) PMID:24194600
- Plppr1 (phospholipid phosphatase related 1): (TS28, RT-PCR) PMID:23506325
- Plrg1: (TS28, northern) PMID:19307306
- Pls3: (TS20, RNA in situ) PMID:37751738
- Pltp: (TS28, northern) PMID:15832314; (TS26, RNA in situ) PMID:40118055; 1 more
- Plut: (TS28, RT-PCR) PMID:23040067
- Plvap: (TS28, northern) PMID:11401446
- Plxdc2: (TS15, knock-in reporter) PMID:17280871; (TS28, RT-PCR) PMID:23747249; 1 more
- Plxna2: (TS20, RNA in situ) PMID:11688557
- Plxna3 (plexin A3): (TS22, RNA in situ) PMID:14681479
- Plxnb1: (TS22, RNA in situ) PMID:14681479; (TS22, RT-PCR) PMID:22955271
- Plxnb2: (TS22, RNA in situ) PMID:14681479; (TS22, RT-PCR) PMID:22955271
- Plxnc1: (TS22, RNA in situ) PMID:14681479; (TS22, RNA in situ) PMID:17953485
- Plxnd1: (TS26, RNA in situ) PMID:12412018; (TS28, northern) PMID:12412018
- Pmel: (TS22, RNA in situ) PMID:14681479
- Pml: (TS28, RT-PCR); (TS28, northern) PMID:8563172
- Pmm2: (TS22, RNA in situ) PMID:14681479
- Pmp22: (TS24, RNA in situ) PMID:8847735
- Pms1: (TS28, northern) PMID:9500552
- Pnck: (TS22, RNA in situ) PMID:14681479; (TS22, RNA in situ) PMID:17953485
- Pnliprp1: (TS22, RNA in situ) PMID:14681479; (TS22, RNA in situ) PMID:30728831
- Pnn: (TS21, RNA in situ) PMID:16427813; (TS24, immunohistochemistry) PMID:16427813; 8 more
- Pnoc: (TS28, RT-PCR)
- Pnp: (TS22, RNA in situ) PMID:14681479
- Pnpo: (TS22, RNA in situ) PMID:14681479
- Pnrc1: (TS22, RNA in situ) PMID:14681479
- Podxl: (TS28, northern) PMID:15661640; (TS22, RNA in situ) PMID:14681479
- Pof1b: (TS22, RT-PCR) PMID:17123869; (TS21, RT-PCR) PMID:17123869; 2 more
- Pofut2: (TS22, RNA in situ) PMID:14681479; (TS22, RNA in situ) PMID:12466854; 1 more
- Poglut2: (TS28, RT-PCR) PMID:11167020
- Pola2: (TS22, RNA in situ) PMID:14681479
- Pold1: (TS22, RNA in situ) PMID:14681479
- Pold2 (polymerase (DNA directed), delta 2, regulatory subunit): (TS28, knock-in reporter) PMID:24194600
- Pold3: (TS22, RNA in situ) PMID:14681479
- Pold4 (polymerase (DNA-directed), delta 4): (TS22, RNA in situ) PMID:14681479
- Pole2: (TS22, RNA in situ) PMID:14681479
- Pole3: (TS22, RNA in situ) PMID:14681479
- Pole4: (TS22, RNA in situ) PMID:14681479
- Polh: (TS28, northern) PMID:10871396
- Polk: (TS28, northern) PMID:12509270; (TS28, RT-PCR) PMID:11733032
- Polr1b: (TS22, RNA in situ) PMID:14681479
- Polr1c (polymerase (RNA) I polypeptide C): (TS22, RNA in situ) PMID:14681479
- Polr1d: (TS22, RNA in situ) PMID:14681479
- Polr2a: (TS22, RNA in situ) PMID:14681479
- Polr2b: (TS23, RNA in situ) PMID:21267068; (TS22, RNA in situ) PMID:14681479
- Polr2d: (TS22, RNA in situ) PMID:14681479
- Polr2g: (TS22, RNA in situ) PMID:14681479
- Polr2h: (TS28, knock-in reporter) PMID:24194600; (TS22, RNA in situ) PMID:14681479
- Polr2i: (TS22, RNA in situ) PMID:14681479
- Polr2j: (TS22, RNA in situ) PMID:14681479
- Polr2k: (TS23, RNA in situ) PMID:21267068
- Polr2l (polymerase (RNA) II (DNA directed) polypeptide L): (TS22, RNA in situ) PMID:14681479; (TS23, RNA in situ) PMID:21267068
- Polr3d: (TS22, RNA in situ) PMID:14681479
- Polr3e: (TS22, RNA in situ) PMID:14681479
- Polr3f: (TS22, RNA in situ) PMID:14681479
- Polr3h: (TS22, RNA in situ) PMID:14681479
- Polr3k: (TS22, RNA in situ) PMID:14681479
- Pom121: (TS28, northern) PMID:14697343
- Pomc: (TS23, RT-PCR) PMID:21050473; (TS25, RT-PCR) PMID:21050473; 4 more
- Pomgnt1 (protein O-linked mannose beta 1,2-N-acetylglucosaminyltransferase): (TS22, RNA in situ) PMID:14681479
- Pomt1: (TS28, northern) PMID:15383666
- Pomt2: (TS28, northern) PMID:15383666
- Pon1 (paraoxonase 1): (TS27, RT-PCR) PMID:12840045; (TS28, RT-PCR); 1 more
- Pon2 (paraoxonase 2): (TS28, RT-PCR); (TS28, RT-PCR) PMID:12840045; 1 more
- Pon3: (TS27, RT-PCR) PMID:12840045; (TS28, RT-PCR); 3 more
- Popdc1: (TS28, northern) PMID:10882522
- Popdc2: (TS28, northern) PMID:10882522; (TS28, RT-PCR) PMID:18189275
- Popdc3: (TS28, northern) PMID:10882522
- Por: (TS22, western) PMID:10633870; (TS22, RNA in situ) PMID:14681479
- Porcn: (TS28, RNase protection) PMID:10866835; (TS23, RNA in situ) PMID:21267068; 1 more
- Postn: (TS28, knock-in reporter) PMID:24194600; (TS28, RNA in situ) PMID:15907457; 1 more
- Pot1a (protection of telomeres 1A): (TS28, RT-PCR) PMID:16839877; (TS28, RT-PCR) PMID:16839876
- Pot1b: (TS28, RT-PCR) PMID:17053789; (TS28, RT-PCR) PMID:16839877
- Pou2af1: (TS28, RT-PCR)
- Pou2f1: (TS25, RT-PCR) PMID:18324732; (TS26, RT-PCR) PMID:18324732
- Pou3f1: (TS22, RNA in situ) PMID:14681479
- Pou5f1: (TS27, RT-PCR) PMID:18765667; (TS28, RT-PCR) PMID:12787504; 1 more
- Ppa1: (TS23, RNA in situ) PMID:21267068; (TS22, RNA in situ) PMID:14681479
- Ppan: (TS28, RT-PCR) PMID:35554497
- Ppara: (TS22, RT-PCR) PMID:22154759; (TS27, RT-PCR) PMID:22154759; 3 more
- Ppard: (TS22, RT-PCR) PMID:22154759; (TS25, RT-PCR) PMID:22154759; 3 more
- Pparg: (TS25, RT-PCR) PMID:22154759; (TS26, RT-PCR) PMID:28827394; 5 more
- Ppat: (TS22, RNA in situ) PMID:14681479
- Ppcdc: (TS22, RNA in situ) PMID:14681479
- Ppfia1: (TS28, western) PMID:21618221
- Ppfibp2: (TS28, northern) PMID:9199242; (TS28, RT-PCR) PMID:9199242
- Pphln1: (TS19, immunohistochemistry) PMID:19621438
- Ppia: (TS28, northern) PMID:9559670; (TS28, RT-PCR) PMID:17611540
- Ppil1: (TS23, RNA in situ) PMID:21267068
- Ppm1b: (TS28, western) PMID:17499977
- Ppm1d (protein phosphatase 1D magnesium-dependent, delta isoform): (TS28, RT-PCR) PMID:10756097
- Ppm1e: (TS28, RT-PCR) PMID:31202927
- Ppm1f: (TS28, RT-PCR)
- Ppm1g: (TS28, RT-PCR); (TS28, knock-in reporter); 1 more
- Ppm1k: (TS28, western) PMID:22589535
- Ppm1m: (TS28, northern) PMID:14654243
- Ppox: (TS28, RT-PCR)
- Ppp1ca (protein phosphatase 1 catalytic subunit alpha): (TS21, RT-PCR) PMID:15042703; (TS24, western) PMID:15042703; 12 more
- Ppp1r11: (TS28, northern) PMID:17342733; (TS28, RT-PCR) PMID:17342733
- Ppp1r14a: (TS25, immunohistochemistry) PMID:19437030; (TS23, RNA in situ) PMID:21267068
- Ppp1r14b: (TS28, northern) PMID:8670283
- Ppp1r15a: (TS28, northern) PMID:12824288; (TS20, RNA in situ) PMID:12824288
- Ppp1r16b: (TS23, RNA in situ) PMID:21267068
- Ppp1r1a: (TS24, immunohistochemistry) PMID:10960791; (TS23, immunohistochemistry) PMID:10960791; 6 more
- Ppp1r26: (TS28, knock-in reporter) PMID:24194600
- Ppp1r35: (TS28, knock-in reporter) PMID:24194600
- Ppp1r3b: (TS20, RT-PCR) PMID:16949035; (TS20, northern) PMID:16949035; 11 more
- Ppp1r3g: (TS28, RT-PCR) PMID:31202927
- Ppp1r9a: (TS28, northern) PMID:12840045
- Ppp1r9b: (TS28, knock-in reporter) PMID:24194600
- Ppp2ca: (TS28, western) PMID:17499977; (TS22, RNA in situ) PMID:14681479
- Ppp2r1a: (TS22, RNA in situ) PMID:14681479
- Ppp2r3a (protein phosphatase 2, regulatory subunit B'', alpha): (TS28, northern) PMID:18715506
- Ppp2r3d: (TS28, northern) PMID:18715506; (TS28, northern) PMID:9927208
- Ppp2r5a: (TS28, northern) PMID:15095873
- Ppp2r5b: (TS28, northern) PMID:15095873
- Ppp2r5c: (TS27, RT-PCR) PMID:16309881; (TS28, northern) PMID:15095873; 1 more
- Ppp2r5d: (TS28, northern) PMID:15095873
- Ppp2r5e: (TS28, northern) PMID:15095873
- Ppp3ca: (TS23, RNA in situ) PMID:21267068
- Ppp3r2: (TS23, RNA in situ) PMID:21267068
- Ppp4r2: (TS28, knock-in reporter) PMID:24194600
- Ppp6r2: (TS28, knock-in reporter) PMID:24194600
- Ppt1: (TS22, RNA in situ) PMID:14681479
- Ppt2: (TS28, knock-in reporter) PMID:24194600
- Pqbp1: (TS26, western) PMID:16190883; (TS28, western) PMID:16190883
- Prc1: (TS22, RNA in situ) PMID:14681479
- Prcc: (TS28, northern) PMID:11435707
- Prcp: (TS23, RNA in situ) PMID:21267068
- Prdm10 (PR domain containing 10): (TS28, RT-PCR) PMID:20132732
- Prdm14: (TS28, RT-PCR) PMID:19043588
- Prdm16: (TS26, RT-PCR) PMID:33732701; (TS22, RNA in situ) PMID:19853285
- Prdm4: (TS28, knock-in reporter) PMID:24194600
- Prdm6: (TS28, northern) PMID:17662997; (TS28, northern) PMID:16537907; 3 more
- Prdm8: (TS28, RT-PCR) PMID:19616129; (TS28, northern) PMID:19616129
- Prdm9: (TS21, immunohistochemistry) PMID:32000999
- Prdx1 (peroxiredoxin 1): (TS28, northern) PMID:10548725; (TS22, RNA in situ) PMID:14681479
- Prdx2: (TS28, northern) PMID:9714804; (TS22, RNA in situ) PMID:14681479; 1 more
- Prdx3: (TS28, RT-PCR); (TS22, RNA in situ) PMID:14681479
- Prdx5: (TS28, northern) PMID:10753630; (TS28, western) PMID:10753630
- Prdx6: (TS28, northern) PMID:10395907; (TS22, RNA in situ) PMID:14681479
- Prdx6b: (TS22, RNA in situ) PMID:14681479
- Prelid1: (TS28, northern) PMID:22666421
- Prelid2: (TS26, RT-PCR) PMID:19847657; (TS23, RT-PCR) PMID:19847657; 3 more
- Prelp: (TS28, northern) PMID:11731272; (TS28, knock-in reporter) PMID:24194600
- Prg2: (TS28, RT-PCR) PMID:10770291
- Prg3: (TS28, knock-in reporter) PMID:24194600
- Prickle1: (TS28, RT-PCR) PMID:17868671; (TS20, RNA in situ) PMID:14516664
- Prickle2 (prickle planar cell polarity protein 2): (TS28, RT-PCR) PMID:17868671
- Prim1: (TS22, RNA in situ) PMID:14681479
- Prim2: (TS22, RNA in situ) PMID:14681479
- Prkaa2: (TS28, knock-in reporter) PMID:24194600
- Prkab1: (TS28, knock-in reporter) PMID:24194600
- Prkab2: (TS28, knock-in reporter) PMID:24194600
- Prkaca: (TS26, western) PMID:26582204; (TS22, RNA in situ) PMID:14681479; 1 more
- Prkacb: (TS28, RT-PCR)
- Prkag2 (protein kinase, AMP-activated, gamma 2 non-catalytic subunit): (TS22, RNA in situ) PMID:14681479
- Prkar1b: (TS28, RT-PCR); (TS22, RNA in situ) PMID:14681479
- Prkar2a: (TS28, RT-PCR); (TS26, western) PMID:26582204
- Prkca: (TS28, RT-PCR); (TS22, RNA in situ) PMID:14681479
- Prkcd: (TS28, RT-PCR)
- Prkcg: (TS28, RT-PCR); (TS28, RT-PCR) PMID:18603407
- Prkch: (TS28, RT-PCR); (TS28, knock-in reporter) PMID:24194600
- Prkci: (TS24, RT-PCR) PMID:25912685; (TS27, RT-PCR) PMID:25912685; 4 more
- Prkcq (protein kinase C, theta): (TS28, knock-in reporter) PMID:24194600; (TS28, RT-PCR)
- Prkcsh: (TS28, knock-in reporter) PMID:24194600
- Prkcz: (TS28, RT-PCR); (TS24, RNA in situ) PMID:16931174; 3 more
- Prkd1: (TS28, RT-PCR)
- Prkg1: (TS28, western) PMID:8953039
- Prkg2: (TS28, western) PMID:8953039
- Prkn: (TS23, RNA in situ) PMID:15063093; (TS22, RNA in situ) PMID:15063093; 1 more
- Prkra: (TS21, western) PMID:29467169; (TS21, RT-PCR) PMID:29467169
- Prkx: (TS22, immunohistochemistry) PMID:15879576; (TS28, RT-PCR) PMID:10729225
- Prlr: (TS23, RT-PCR) PMID:8766947; (TS26, RT-PCR) PMID:8766947; 1 more
- Prmt1: (TS28, northern) PMID:10848611; (TS28, RT-PCR) PMID:10848611
- Prmt2: (TS28, RT-PCR) PMID:12466854; (TS22, RNA in situ) PMID:14681479
- Prmt3 (protein arginine N-methyltransferase 3): (TS28, RT-PCR) PMID:19362146
- Prmt8: (TS28, RT-PCR) PMID:19362146
- Prnp: (TS26, immunohistochemistry) PMID:17504807; (TS26, immunohistochemistry) PMID:19760599; 1 more
- Prodh (proline dehydrogenase): (TS28, RT-PCR) PMID:14614146
- Prodh2: (TS22, RNA in situ) PMID:14681479
- Prok1: (TS28, RT-PCR) PMID:12746324
- Prok2: (TS28, RT-PCR) PMID:12746324
- Prokr2: (TS28, RT-PCR) PMID:12746324; (TS28, RT-PCR) PMID:12617826
- Prom2: (TS28, knock-in reporter) PMID:24194600
- Prox1: (TS26, immunohistochemistry) PMID:31083674; (TS24, immunohistochemistry) PMID:31083674; 2 more
- Prpf18: (TS28, knock-in reporter) PMID:24194600
- Prpf3: (TS28, RT-PCR) PMID:21283520; (TS28, western) PMID:21283520; 1 more
- Prpf31: (TS28, RT-PCR) PMID:21283520; (TS23, RT-PCR) PMID:21283520
- Prpf4: (TS28, western) PMID:21283520; (TS28, RT-PCR) PMID:21283520; 1 more
- Prpf40a: (TS22, RNA in situ) PMID:14681479
- Prpf6: (TS28, knock-in reporter) PMID:24194600
- Prpf8: (TS23, RT-PCR) PMID:21283520; (TS28, northern) PMID:11275560; 1 more
- Prr15 (proline rich 15): (TS28, RT-PCR) PMID:31202927
- Prr15l: (TS23, RNA in situ) PMID:21267068; (TS28, knock-in reporter) PMID:24194600
- Prr27: (TS23, RNA in situ) PMID:21267068
- Prrc2c: (TS21, northern) PMID:9150484
- Prrx1: (TS28, northern) PMID:1360403; (TS28, northern) PMID:1383943; 2 more
- Prrx2 (paired related homeobox 2): (TS22, RNA in situ) PMID:14681479
- Prss12: (TS28, RT-PCR); (TS28, western) PMID:17586728
- Prss22: (TS28, RT-PCR) PMID:14583634; (TS26, RT-PCR) PMID:31291246
- Prss29: (TS28, RT-PCR) PMID:14583634
- Prss34: (TS28, RT-PCR) PMID:14583634
- Prss41: (TS28, RT-PCR) PMID:14583634
- Prss8: (TS28, RT-PCR) PMID:20152175; (TS28, knock-in reporter) PMID:24194600
- Prxl2a: (TS23, RNA in situ) PMID:21267068
- Psap: (TS28, RT-PCR) PMID:15469878; (TS28, RT-PCR); 2 more
- Psat1: (TS22, RNA in situ) PMID:14681479
- Psd2: (TS28, RT-PCR) PMID:16707115
- Psd3 (pleckstrin and Sec7 domain containing 3): (TS28, RT-PCR) PMID:16707115
- Psd4: (TS28, RT-PCR) PMID:16707115
- Psen1 (presenilin 1): (TS28, knock-in reporter) PMID:24194600; (TS28, RT-PCR)
- Psg16: (TS28, RT-PCR) PMID:8618851
- Psg17: (TS28, RT-PCR) PMID:8618851
- Pskh1: (TS28, knock-in reporter) PMID:24194600; (TS28, RT-PCR) PMID:15537664
- Psma1: (TS23, RNA in situ) PMID:21267068
- Psmb10: (TS28, RT-PCR) PMID:15537664
- Psmc1: (TS28, RT-PCR)
- Psmc3: (TS22, RNA in situ) PMID:14681479
- Psmc5: (TS28, northern) PMID:8598193; (TS28, northern) PMID:9173976
- Psmc6: (TS28, knock-in reporter) PMID:24194600
- Psmd1: (TS23, RNA in situ) PMID:21267068
- Psmd12: (TS23, RNA in situ) PMID:21267068
- Psmd9: (TS28, RT-PCR) PMID:15939374
- Psme1 (proteasome (prosome, macropain) activator subunit 1 (PA28 alpha)): (TS28, knock-in reporter) PMID:24194600
- Psme2: (TS28, RT-PCR) PMID:11345588
- Psme3ip1: (TS23, RNA in situ) PMID:21267068
- Psmf1: (TS28, knock-in reporter) PMID:24194600
- Psmg1: (TS28, RT-PCR) PMID:12466854; (TS22, RNA in situ) PMID:12466854
- Pstpip1: (TS28, northern) PMID:10460589; (TS28, northern) PMID:9265651
- Ptbp1: (TS20, knock-in reporter) PMID:21423341; (TS28, western) PMID:27791185; 2 more
- Ptbp2 (polypyrimidine tract binding protein 2): (TS22, RNA in situ) PMID:14681479; (TS28, northern) PMID:11231079; 1 more
- Ptbp3: (TS23, RNA in situ) PMID:22260730
- Ptcd3: (TS28, knock-in reporter) PMID:24194600
- Ptch1: (TS22, RT-PCR) PMID:9731531; (TS22, RT-PCR) PMID:23341776; 22 more
- Ptch2 (patched 2): (TS28, knock-in reporter); (TS28, knock-in reporter) PMID:24194600; 2 more
- Ptdss1: (TS28, northern) PMID:12361952; (TS22, RNA in situ) PMID:14681479
- Ptdss2: (TS28, northern) PMID:12361952
- Pten: (TS28, northern) PMID:9799734; (TS28, western) PMID:20665729; 2 more
- Ptgds: (TS22, RNA in situ) PMID:14681479
- Ptger1: (TS28, RT-PCR)
- Ptger2: (TS28, RT-PCR)
- Ptger3: (TS28, RT-PCR)
- Ptger4: (TS28, RT-PCR) PMID:22342504
- Ptges: (TS22, RNA in situ) PMID:14681479
- Ptges2: (TS22, RNA in situ) PMID:14681479
- Ptgfrn: (TS26, RT-PCR) PMID:27775065; (TS23, RNA in situ) PMID:21267068
- Ptgir: (TS28, RT-PCR)
- Ptgis: (TS28, RT-PCR) PMID:12745259
- Ptgs1: (TS22, RNA in situ) PMID:14681479; (TS26, western) PMID:16869965; 3 more
- Ptgs2: (TS26, RT-PCR) PMID:17438133
- Pth1r: (TS17, RNA in situ) PMID:7524627
- Ptk2: (TS22, western) PMID:16890932; (TS21, western) PMID:16890932; 3 more
- Ptk7: (TS28, northern) PMID:15019986; (TS28, knock-in reporter) PMID:24194600
- Ptma (prothymosin alpha): (TS20, RNA in situ) PMID:8866647; (TS24, RNA in situ) PMID:8866647; 2 more
- Ptms: (TS28, knock-in reporter) PMID:24194600
- Ptn: (TS28, RT-PCR) PMID:9325176; (TS28, RT-PCR)
- Ptndt: (TS28, RT-PCR) PMID:30643194; (TS25, RT-PCR) PMID:30643194
- Ptov1: (TS24, RNA in situ) PMID:15226823
- Ptp4a1: (TS23, RNA in situ) PMID:21267068
- Ptp4a3: (TS28, western) PMID:23555575
- Ptpmt1: (TS28, RT-PCR) PMID:21986498; (TS28, RT-PCR) PMID:15247229
- Ptpn11: (TS28, RT-PCR)
- Ptpn18: (TS28, RT-PCR); (TS28, northern) PMID:8875997
- Ptpn2: (TS23, RNA in situ) PMID:21267068; (TS28, northern) PMID:1731319
- Ptpn23: (TS28, northern) PMID:19378249
- Ptpn4: (TS28, RT-PCR) PMID:19107198
- Ptpn9: (TS28, northern) PMID:16330817; (TS28, western) PMID:16330817
- Ptpra: (TS17, immunohistochemistry) PMID:8887319; (TS21, RNA in situ) PMID:8887319; 6 more
- Ptprb: (TS28, northern) PMID:10557082; (TS23, RNA in situ) PMID:10557082; 1 more
- Ptprc: (TS28, immunohistochemistry) PMID:22194995
- Ptprd: (TS28, western) PMID:27026654; (TS22, RNA in situ) PMID:14681479
- Ptprk: (TS20, RNA in situ) PMID:9510027; (TS28, northern) PMID:9510027
- Ptprm: (TS28, knock-in reporter) PMID:12895029; (TS28, northern) PMID:9510027; 2 more
- Ptpro: (TS28, northern) PMID:7592997; (TS28, RT-PCR)
- Ptprs: (TS28, knock-in reporter) PMID:24194600
- Ptprt: (TS22, RNA in situ) PMID:17953485; (TS22, RNA in situ) PMID:14681479
- Ptpru: (TS26, RNA in situ) PMID:9510027; (TS22, RNA in situ) PMID:9510027; 4 more
- Ptprv: (TS28, northern) PMID:15042706
- Pts: (TS28, knock-in reporter) PMID:24194600
- Pttg1ip: (TS22, RNA in situ) PMID:14681479; (TS22, RNA in situ) PMID:12466854; 1 more
- Pum2: (TS28, knock-in reporter) PMID:24194600
- Pura (purine rich element binding protein A): (TS22, RNA in situ) PMID:14681479
- Pus3: (TS23, RNA in situ) PMID:21267068
- Pus7l: (TS23, RNA in situ) PMID:21267068
- Pvalb: (TS28, RT-PCR); (TS22, RNA in situ) PMID:14681479
- Pwp2: (TS22, RNA in situ) PMID:12466854
- Pwwp3a: (TS23, RNA in situ) PMID:21267068
- Pxn: (TS28, western) PMID:9712867; (TS28, RT-PCR) PMID:9712867
- Pycard: (TS28, northern) PMID:11139337
- Pycr2 (pyrroline-5-carboxylate reductase family, member 2): (TS22, RNA in situ) PMID:14681479
- Pygl: (TS22, RNA in situ) PMID:14681479
- Pygo2: (TS28, northern) PMID:15234002; (TS23, RNA in situ) PMID:21267068; 2 more
- Pyroxd1: (TS28, western) PMID:41772734
- Qars1: (TS22, RNA in situ) PMID:14681479
- Qdpr: (TS22, RNA in situ) PMID:14681479
- Qki (quaking, KH domain containing RNA binding): (TS23, RNA in situ) PMID:21267068; (TS28, northern) PMID:8589716
- Qpct: (TS23, RNA in situ) PMID:26447138; (TS23, RT-PCR) PMID:26447138
- Qrich1: (TS28, RT-PCR) PMID:30281152
- Qsox1: (TS21, immunohistochemistry) PMID:18034316; (TS27, immunohistochemistry) PMID:18034316
- Qtrt1: (TS22, RNA in situ) PMID:14681479
- R3hcc1l: (TS28, knock-in reporter) PMID:24194600
- Rab11fip3: (TS28, RT-PCR) PMID:17089410
- Rab11fip4: (TS28, RT-PCR) PMID:17089410
- Rab11fip5: (TS28, knock-in reporter) PMID:24194600
- Rab13: (TS28, western) PMID:11025210
- Rab17: (TS28, western) PMID:22291024
- Rab20: (TS28, knock-in reporter) PMID:24194600
- Rab23: (TS28, knock-in reporter) PMID:24194600
- Rab24: (TS28, knock-in reporter) PMID:24194600
- Rab27b: (TS28, knock-in reporter) PMID:24194600
- Rab34: (TS28, knock-in reporter) PMID:24194600
- Rab35: (TS28, knock-in reporter) PMID:24194600
- Rab36: (TS28, knock-in reporter) PMID:24194600
- Rab3ip: (TS28, knock-in reporter) PMID:24194600
- Rab40c: (TS28, knock-in reporter) PMID:24194600
- Rab43: (TS28, knock-in reporter) PMID:24194600
- Rab4a: (TS28, knock-in reporter) PMID:24194600
- Rab5c: (TS28, northern) PMID:8486736
- Rab6a: (TS28, western) PMID:20360680
- Rab6b: (TS28, western) PMID:20360680
- Rabac1 (Rab acceptor 1 (prenylated)): (TS28, knock-in reporter) PMID:24194600
- Rabep1: (TS28, RT-PCR) PMID:12119113
- Rabgap1l: (TS28, northern) PMID:10585558
- Rabggtb: (TS28, northern) PMID:7544156
- Rabl2: (TS28, knock-in reporter) PMID:24194600
- Rabl6: (TS28, knock-in reporter) PMID:24194600
- Rac1: (TS28, RT-PCR) PMID:19906871
- Racgap1: (TS28, northern) PMID:11287179
- Rad1: (TS28, northern) PMID:9660799; (TS28, knock-in reporter) PMID:24194600
- Rad21 (RAD21 cohesin complex component): (TS28, RT-PCR); (TS22, RNA in situ) PMID:14681479
- Rad50: (TS28, northern) PMID:8910585; (TS27, northern) PMID:8910585; 1 more
- Rad51c: (TS28, northern) PMID:11410366
- Rad51d (RAD51 paralog D): (TS28, RT-PCR) PMID:12383505
- Rad54b (RAD54 homolog B (S. cerevisiae)): (TS22, RNA in situ) PMID:14681479
- Raf1: (TS28, RT-PCR) PMID:12133899; (TS28, northern) PMID:10704835; 2 more
- Rag1: (TS26, RT-PCR) PMID:17330803
- Rai1: (TS28, northern) PMID:7476016
- Rai14: (TS23, RNA in situ) PMID:11042181; (TS23, RNA in situ) PMID:21267068; 2 more
- Ramp1: (TS26, northern) PMID:10854696; (TS28, knock-in reporter) PMID:24194600; 1 more
- Ramp2: (TS26, northern) PMID:10854696; (TS28, northern) PMID:10854696; 1 more
- Ramp3: (TS26, northern) PMID:10854696; (TS28, northern) PMID:10854696; 1 more
- Ran (RAN, member RAS oncogene family): (TS21, RNA in situ) PMID:11900983; (TS19, RNA in situ) PMID:11900983
- Ranbp1: (TS28, RT-PCR) PMID:14614146
- Ranbp10: (TS28, RT-PCR) PMID:15537664
- Ranbp2: (TS28, RT-PCR) PMID:11353387; (TS28, knock-in reporter) PMID:24194600; 1 more
- Rangap1: (TS28, northern) PMID:8314081
- Rap2b: (TS28, knock-in reporter) PMID:24194600
- Rapgef1: (TS28, knock-in reporter) PMID:24194600; (TS28, RT-PCR) PMID:39141165
- Rapgef3: (TS26, RT-PCR) PMID:17557924; (TS28, RT-PCR) PMID:17557924; 1 more
- Rapgef4 (Rap guanine nucleotide exchange factor (GEF) 4): (TS27, RT-PCR) PMID:17557924; (TS28, RT-PCR) PMID:17557924; 1 more
- Rara: (TS28, RNase protection) PMID:8388780; (TS26, RT-PCR) PMID:32001436; 5 more
- Rarb: (TS28, northern) PMID:2544807; (TS28, northern) PMID:1846599; 7 more
